tfh
Homo sapiens, Harmonizome dataset GeneRIF Biological Term Annotations

Set type: biological term
Association: gene-biological term associations from literature-supported statements describing functions of genes
Measurement: association by literature curation

Genes (11):
ALOX5, BCL6, CD38, CD4, CXCR5, GOT1, ICOS, IL21, MAF, NFKB1, NRP1
